Gene set: Invadopodium
Species: Homo sapiens
Database: Enrichr library Jensen COMPARTMENTS
Set type: proteins located in a subcellular compartment
Resource: http://compartments.jensenlab.org/

Genes (10):
- AFAP1L1 (actin filament associated protein 1 like 1)
- DPP4 (dipeptidyl peptidase 4)
- FSCN1 (fascin actin-bundling protein 1)
- ITGA3 (integrin subunit alpha 3)
- ITGB1 (integrin subunit beta 1)
- NOX1 (NADPH oxidase 1)
- PAK1 (p21 (RAC1) activated kinase 1)
- PLAUR (plasminogen activator, urokinase receptor)
- RUFY3 (RUN and FYVE domain containing 3)
- SVIL (supervillin)
